Gene set: PMC6923575-NIHMS1531599-supplement-Table.xlsx-S2-MYC CALL EXT MYC
Species: Homo sapiens
Database: Enrichr library Rummagene transcription factors
Study: PMC6923575
Set type: gene sets mined from supplementary tables of open-access papers
Resource: https://rummagene.com/

Genes (11):
TXNDC5, FOXO3, NSMCE2, FBXW7, BCL2, TENT5C, FCHSD2, XBP1, EDNRB, CSMD3, PRDM1
